Relations of Homo sapiens ZNF767P in curated interaction databases, through Pathway Commons

ZNF767P interacts with APEX1 (BioGRID) [PMID 28986522]; ESR1 (IntAct/BioGRID) [PMID 31527615]; HNRNPH1 (BioGRID) [PMID 26760575]; HNRNPL (BioGRID) [PMID 28611215]; PIK3R3 (BioGRID) [PMID 25814554]; SNX16 (BioGRID) [PMID 33961781]; TRIM55 (BioGRID) [PMID 31391242]; TRIM63 (BioGRID) [PMID 31391242]; ZMYM6 (BioGRID) [PMID 33961781]; ZNF212 (BioGRID) [PMID 33961781]; ZNF282 (BioGRID) [PMID 33961781]; ZNF398 (BioGRID) [PMID 33961781]; ZNF746 (BioGRID) [PMID 33961781]; ZNF777 (BioGRID) [PMID 33961781]; ZNF783 (BioGRID) [PMID 33961781].